# negative regulation of integrin-mediated signaling pathway

Organism: Mus musculus
Source: Gene Ontology annotations
Aspect: biological process
Evidence codes: IMP mutant phenotype; ISO sequence orthology

Any process that stops, prevents or reduces the frequency, rate or extent of integrin-mediated signaling pathway.

Genes annotated directly (4):
- Ctnna1 (catenin alpha 1): acts upstream of or within, IMP (negatively regulates integrin-mediated signaling pathway) PMID:22411810
- Phactr4 (phosphatase and actin regulator 4): involved in, IMP PMID:22215812
- Serpine1 (serine (or cysteine) peptidase inhibitor, clade E, member 1): involved in, ISO
- Slc2a10 (solute carrier family 2 (facilitated glucose transporter), member 10): acts upstream of, ISO

Identifier: GO:2001045
Synonyms: negative regulation of integrin-mediated signalling pathway
Parent terms: is a negative regulation of signal transduction; is a regulation of integrin-mediated signaling pathway
Regulates: negatively regulates integrin-mediated signaling pathway
